# ZNF782 (zinc finger protein 782)

Organism: Homo sapiens
Source: ChEA3 tissue library, hematopoietic
Content: genes co-expressed with the factor in samples of this tissue

Co-expressed genes (300):
ANKRD20A7P, RP11-486G15.1, RP4-713B5.2, RP11-146E23.2, HSD3BP4, AC007969.4, RP11-359P18.1, GASK1A, RPS15AP18, RP11-348H3.4, RBM17P3, RBM17P2, ZNF875, NODAL, RPL21P5, PARP6, ETF1P1, RP11-477G18.2, TAS2R10, REEP1, TSPAN11, BTNL3, C12orf42, LONRF3, CYP51A1P3,
TEX14, RPL7P46, ADGRL4, DUSP15, APOOP4, ADGRF5, ABCA6, LYVE1, GIMAP6, CDK10, NR5A2, RP11-640N20.8, LIMCH1, CTC-523E23.10, NHSL3, IRAK4, RP11-392C20.1, IQCB2P, RHOU, GPR107, AGFG2, FZD4, NUP160, RPL21P65, MRPS10P2,
WSB1, LMBRD2, ZMYND12, CPE, PRICKLE2, AFAP1L2, HNRNPH1P2, CEACAM1, TPSP2, MTND1P32, ATAD2B, C2CD2, SEMA3A, CYYR1, BAG5, TACR1, DUTP1, C7, SLC18B1, PRKCE, LTB4R, MRPL57P8, LRRC37A12P, GPR142, RP11-420C9.1,
GRAPL, CTD-2542C24.14, PROB1, SHC2, HMGN2P10, NR2F1, KALRN, EPSTI1, ZNF849P, RP3-393E18.3, FHIP1B, ZNF521, SEPTIN14P12, KRT86, PRRC1, GTF2IP1, PSMG4, DPPA5, NRP2, SPDYE19P, SUMO2P13, CTD-2651B20.2, MTND4P14, SMTN, PDXDC1,
ANKRD20A5P, PPP4R1, GLP1R, ANO5, KIAA1217, RP11-101E5.7, UPRT, SORBS1, GRIP1, NAPB, AC079354.6, CTC-507E12.1, ANOS1, CLCA3P, CLC, VN1R81P, PPM1H, AC093162.3, GAPDHP39, GALNT15, RP13-512J5.1, RP11-259G18.1, ROBO4, ADGRF5P2, PCDHAC2,
OR2L9P, ASPDH, DLC1, POLR2B, CTD-2339M3.1, RPL7P18, RPL7AP11, UBE2V2P1, ZNF611, VSIG8, PZP2P, INPP5E, ELOBP1, AURKAP1, RP11-272G22.3, RPS26P56, MARK3, FMNL2, LCE2A, KCTD9P3, SPHK2, AIG1P1, H2AC9P, FTH1P1, SPATA24,
MACF1, RPL7L1P2, ZNF772, RP1-308E4.1, RP3-453I5.2, SYBU, HMGN2P38, CCNJP1, ACACB, KIAA0232, CCDC33, RP11-903H12.5, FYRD1, PLA2G4A, ZNF165, ARFIP2, UPK3B, HSD17B1P1, CRIP1P4, AC094019.4, TRIM50, RP11-80H5.5, ENY2, METAP2, PDGFB,
RP11-53I6.1, HNRNPA1P28, LRCH2, RP11-24B13.2, PRPF38B, AC006026.9, H1-1, PLSCR4, HES3, HMGB1P27, NPEPPS, CFI, TPT1P8, PSPC1P1, GTF2IP22, CDKL1, TXNRD3, PDIK1L, MTND1P15, MYH10, H3P12, GYPE, PRPS1L1, RP11-560I19.2, LGALS12,
FAM47DP, SNIP1, NIPSNAP3B, RP11-10K17.3, EXOC5, PRR4, PHF11, FAM187B2P, PAPOLA, PDE10A, ANGPTL2, SLC2A13, MINDY4, TASOR, PLET1, AC005534.6, SMARCE1P3, DNAH5, RP11-651H2.1, RP11-524O24.2, PDE5A, TNFRSF21, RP11-40H19.1, RP11-311B14.1, H2BC8,
RP11-22B10.3, RP11-709A23.2, DOCK1, RPL30P2, CH17-472G23.1, FOLH1, KBTBD2, RP11-16L9.1, PCDHGA9, EIF3LP3, EXOC1, RP5-1173P7.1, RP11-392O18.2, AP000769.1, HES1, AR, NF1P7, MTHFD1, GPM6B, HYLS1, RP11-727F15.14, SPATA6, PRKAG2, AMELX, KLK3,
SLC15A4, RP11-43P8.2, OPN1SW, U47924.6, RP3-522P13.1, TMPRSS13, GABRB2, WAPL, NR2F2, USP13, SPINK7, TMSB4Y, SHOC1, BLZF2P, PRDM16, KLHL29, H3C6, CPNE4, MMP16, AC016700.6, PDLIM5, CLDN8, BRWD3, AC097713.5, ZNF75D,
TOP3B, RNASE4, ADAMTS6, RP11-640N20.6, NBPF1, RP11-1J11.1, CMC4, DNAJC13, CUTC, FDPSP8, RP1-27C22.1, SCGB2A2, GPAT2, PCDHA13, AC073264.10, KLK2, NPR1, RP11-512G4.1, ALKBH5, RP11-400K9.2, RP11-270L13.1, METTL21AP1, CTD-2302E22.1, GJC2, ZNF641
